Organism: Caenorhabditis elegans
Source: Gene Ontology annotations
Aspect: biological process
Evidence codes: IBA biological aspect of ancestor; IEA electronic annotation; IMP mutant phenotype; ISS sequence or structural similarity

Genes annotated directly (7):
- ama-1: involved in, IMP PMID:27541139; IEA
- gtf-2H5: involved in, IMP PMID:34824371; IBA
- rpb-11: involved in, IEA; IBA
- taf-13: involved in, IEA; IBA
- taf-5: involved in, IMP PMID:12458202
- tbp-1 (TATA-box-binding protein): involved in, ISS
- ttx-1 (Homeobox protein ttx-1): involved in, IMP PMID:21350017

Genes annotated directly: involved in, IEA (9):
ell-1, F56B3.4, gtf-2F2, gtf-2H4, taf-1, taf-2, taf-4, tag-342, tceb-3

Genes annotated directly: involved in, IBA (7):
drap-1, gtf-2H1, rpb-10, rpb-3, rpb-5, rpb-6, xpd-1

Further genes annotated to more specific terms (73):
- B0336.13
- C05C10.2 (DNA2/NAM7 helicase-like C-terminal domain-containing protein;putative ATP-dependent helicase C05C10.2)
- C27F2.10 (PCI domain-containing protein 2 homolog)
- cdc-73 (Cell division cycle protein 73)
- cdk-7 (Cyclin-dependent kinase 7)
- cdk-9 (putative cyclin-dependent kinase 9)
- ctr-9 (RNA polymerase-associated protein CTR9)
- cyh-1 (Cyclin-H)
- dro-1 (Protein Dr1)
- eaf-1 (Ell-associated factor Eaf)
- elb-1 (Ubiquitin-like domain-containing protein)
- elof-1
- emb-5 (Suppressor of Ty 6 homolog)
- eri-7 (Enhanced RNAI (RNA interference))
- F10E9.4 (uncharacterized protein)
- gtf-2A2
- gtf-2E1 (HTH TFE/IIEalpha-type domain-containing protein)
- gtf-2E2
- gtf-2F1
- gtf-2H2C
- gtf-2H3
- hzl-1 (DNA2/NAM7 helicase-like C-terminal domain-containing protein)
- ints-1 (Integrator complex subunit 1 RPB2-binding domain-containing protein)
- ints-2 (INTegrator complex Subunit homolog)
- ints-4 (Integrator complex subunit 4/Protein SIEL C-terminal Ig-like domain-containing protein)
- ints-7 (Integrator complex subunit 7)
- leo-1 (RNA polymerase-associated protein LEO1)
- lex-1 (Tat-binding homolog 7)
- mdt-8
- mnat-1 (CDK-activating kinase assembly factor MAT1)
- ncbp-1 (Nuclear cap-binding protein subunit 1)
- ncbp-2 (Nuclear cap-binding protein subunit 2)
- pafo-1
- pcf-11 (CID domain-containing protein;Polyadenylation and cleavage factor homolog 11)
- pqn-51 (Prion-like-(Q/N-rich)-domain-bearing protein)
- rpb-2
- rpb-4
- rpb-7
- rpb-9
- rtfo-1 (RNA polymerase-associated protein RTF1 homolog)
- sig-7 (Peptidyl-prolyl cis-trans isomerase sig-7)
- snpc-1.1 (snRNA-activating protein complex subunit 1)
- snpc-1.2 (SNAPc (Small Nuclear RNA Activating Complex) homolog)
- snpc-1.3 (SNAPc (Small Nuclear RNA Activating Complex) homolog)
- snpc-1.4 (snRNA-activating protein complex subunit 1)
- snpc-3.1 (snRNA-activating protein complex subunit 3)
- snpc-3.2 (snRNA-activating protein complex subunit 3)
- snpc-3.4 (snRNA-activating protein complex subunit 3)
- snpc-4 (snRNA-activating protein complex subunit 4 homolog)
- spt-16 (FACT complex subunit spt-16)
- spt-4
- spt-5
- ssup-72
- T01C3.2
- T13F2.2
- T24H10.1
- taf-10
- taf-11.1
- taf-11.2
- taf-11.3
- taf-12
- taf-6.1
- taf-6.2 (TAF6 C-terminal HEAT repeat domain-containing protein)
- taf-7.1 (TAFII55 protein conserved region domain-containing protein)
- taf-7.2 (TAFII55 protein conserved region domain-containing protein)
- taf-8
- taf-9
- tam-1 (RING-type domain-containing protein)
- ttb-1
- wdr-5.1 (WD repeat-containing protein wdr-5.1)
- xpb-1
- xrn-2 (5'-3' exoribonuclease 2 homolog)
- Y106G6D.5 (Helicase ATP-binding domain-containing protein)

GO term: transcription by RNA polymerase II
The synthesis of RNA from a DNA template by RNA polymerase II (RNAP II), originating at an RNA polymerase II promoter. Includes transcription of messenger RNA (mRNA) and certain small nuclear RNAs (snRNAs).
Identifier: GO:0006366
Synonyms: transcription from Pol II promoter; transcription from RNA polymerase II promoter
Parent terms: is a DNA-templated transcription
Child terms with annotated genes: RNA polymerase II promoter clearance (1); transcription initiation at RNA polymerase II promoter (45); transcription elongation by RNA polymerase II (21); termination of RNA polymerase II transcription (8); mRNA transcription by RNA polymerase II (3); snRNA transcription by RNA polymerase II (9)
